Kinase: PHKG1 (phosphorylase kinase catalytic subunit gamma 1)
Species: Homo sapiens
Database: PTMsigDB
Category: kinase substrate sites from in vitro kinase-to-phosphosite screens

Substrates and sites (9):
- CHERP (calcium homeostasis endoplasmic reticulum protein): S904
- GLCCI1 (glucocorticoid induced 1): S223
- LSM14B (LSM family member 14B): S349
- MYH9 (myosin heavy chain 9): S1915
- PCNA (proliferating cell nuclear antigen): S152
- PDIA3 (protein disulfide isomerase family A member 3): S474
- PHKG1 (phosphorylase kinase catalytic subunit gamma 1): S58
- PRKRA (protein activator of interferon induced protein kinase EIF2AK2): S18
- RPL13 (ribosomal protein L13): S97
